Organism: Homo sapiens
Source: Probes & Drugs

Targets (12):
- CCNT1 (cyclin T1): biochemical pActivity 5.43
- CDK9 (cyclin dependent kinase 9): biochemical pActivity 5.43
- CLK1 (CDC like kinase 1): inhibitor; biochemical pActivity 7.21
- CLK2 (CDC like kinase 2): inhibitor; biochemical pActivity 6.68
- CLK3 (CDC like kinase 3): inhibitor; biochemical pActivity 6.26
- CLK4 (CDC like kinase 4): inhibitor; biochemical pActivity 7.21
- DYRK1A (dual specificity tyrosine phosphorylation regulated kinase 1A): inhibitor; biochemical pActivity 7.55
- DYRK1B (dual specificity tyrosine phosphorylation regulated kinase 1B): inhibitor; biochemical pActivity 7.14
- DYRK2 (dual specificity tyrosine phosphorylation regulated kinase 2): inhibitor; biochemical pActivity 6.89
- DYRK3 (dual specificity tyrosine phosphorylation regulated kinase 3): inhibitor; biochemical pActivity 6.74
- GSK3-BETA: biochemical pActivity 6.7
- GSK3A (glycogen synthase kinase 3 alpha): biochemical pActivity 6.7

Compound: compound 3b [PMID: 23454515]
